# GOBP_PYRIMIDINE_NUCLEOSIDE_TRIPHOSPHATE_BIOSYNTHETIC_PROCESS

Organism: Homo sapiens
Source: MSigDB 2026.2.Hs, GO biological process

pyrimidine nucleoside triphosphate biosynthetic process

Members (20):
CAD CDADC1 CMPK2 CTPS1 CTPS2 DHODH DTYMK NME1 NME2 NME3 NME4 NME5 NME6 NME7 NME9 TYMS UCK1 UCK2 UCKL1 UMPS

Exact source: GO:0009148
